GO term: N-acetylglucosamine 6-O-sulfotransferase activity
Species: Mus musculus
Database: Gene Ontology annotations
Description: Catalysis of the reaction: 3'-phosphoadenosine 5'-phosphosulfate + N-acetyl-D-glucosamine = adenosine 3',5'-bisphosphate + N-acetyl-D-glucosamine 6-sulfate.
Identifier: GO:0001517
Synonyms: N-acetylglucosamine 6-O-sulphotransferase activity
Parent terms: is a sulfotransferase activity
Aspect: molecular function
Evidence codes: IBA biological aspect of ancestor; IDA direct assay; IEA electronic annotation; ISO sequence orthology

Genes annotated directly (6):
- Chst1 (carbohydrate sulfotransferase 1): enables, IBA
- Chst2 (carbohydrate sulfotransferase 2): enables, IBA; IEA; ISO
- Chst3 (carbohydrate sulfotransferase 3): enables, IBA
- Chst4 (carbohydrate sulfotransferase 4): enables, IDA PMID:16227985; IBA; IEA; ISO
- Chst5 (carbohydrate sulfotransferase 5): enables, IDA PMID:11278593; IBA; IEA; ISO
- Chst7 (carbohydrate sulfotransferase 7): enables, IBA; IEA; ISO
